Organism: Mus musculus
Source: Gene Ontology annotations
Aspect: biological process
Evidence codes: IBA biological aspect of ancestor; IDA direct assay; IEA electronic annotation; ISO sequence orthology; ISS sequence or structural similarity; TAS traceable author statement

Genes annotated directly (6):
- Helb (helicase (DNA) B): acts upstream of or within, TAS PMID:11557815 | involved in, IEA; ISO
- Pola1 (polymerase (DNA directed), alpha 1): involved in, IDA PMID:8026492; ISS; ISO
- Pola2 (polymerase (DNA directed), alpha 2): involved in, IDA PMID:8026492; IEA; ISO
- Prim1 (DNA primase, p49 subunit): involved in, IDA PMID:8026492; IEA; IBA; ISO
- Prim2 (DNA primase, p58 subunit): involved in, IDA PMID:8026492; IEA; IBA; ISO
- Primpol (primase and polymerase (DNA-directed)): involved in, IEA

GO term: DNA replication, synthesis of primer
The synthesis of a short nucleotide polymer using one strand of unwound DNA as a template. The product is usually a RNA molecule between 4-15 nucleotides long that provides a free 3'-OH that can be extended by DNA-directed DNA polymerases. In certain conditions, for example in response to DNA damage, some primases synthesize a DNA primer.
Identifier: GO:0006269
Parent terms: is a RNA biosynthetic process; part of DNA-templated DNA replication
